chemical compound accumulation: decreased (aluminium(3+))
Saccharomyces cerevisiae S288C, Saccharomyces Genome Database phenotype annotations

Parent terms: is a chemical compound accumulation: decreased

Genes whose perturbation gives this phenotype (2):
- CKA2 (casein kinase 2 catalytic subunit CKA2): null, homozygous diploid PMID:28194465
- PMR1 (Ca(2+)/Mn(2+)-transporting P-type ATPase PMR1): overexpression, classical genetics, reduced intracellular levels of Al3+ in the null mutant relative to wt, without or after treatment w PMID:41427904
